Organism: Rattus norvegicus
Source: Alliance of Genome Resources disease annotations
Evidence codes: IDA direct assay; IEA electronic annotation; IEP expression pattern; IMP mutant phenotype

Associated genes (33):
- Il1rn (interleukin 1 receptor antagonist): implicated via orthology, IEA based on IL1RN (Hsa)
- Il6 (interleukin 6): marker, IEP PMID:28684969; IEP PMID:30221701; IEP PMID:33390808
- Mapk1 (mitogen activated protein kinase 1): implicated, IDA PMID:36688960
- Tnf (tumor necrosis factor): marker, IEP PMID:23078219; IEP PMID:29571823; IEP PMID:33390808
- Ireb2 (iron responsive element binding protein 2): marker, IEP PMID:23229539
- Ache (acetylcholinesterase): implicated via orthology, IEA based on ACHE (Hsa)
- Gdnf (glial cell derived neurotrophic factor): implicated, IDA PMID:25251457 | marker, IEP PMID:33324197; IEP PMID:34728231; IEP PMID:36688960 | marker via orthology, IEA based on GDNF (Hsa)
- Igf1 (insulin-like growth factor 1): marker, IEP PMID:35317728 | marker via orthology, IEA based on IGF1 (Hsa) | implicated, IMP PMID:33574912
- Htr1a (5-hydroxytryptamine receptor 1A): marker, IEP PMID:27760517
- Tph2 (tryptophan hydroxylase 2): marker, IEP PMID:36750928
- Ager (advanced glycosylation end product-specific receptor): marker, IEP PMID:23078219
- Mapk3 (mitogen activated protein kinase 3): implicated, IDA PMID:36688960
- Ntrk2 (neurotrophic receptor tyrosine kinase 2): marker, IEP PMID:29065194
- Akt1 (AKT serine/threonine kinase 1): marker, IEP PMID:30221701
- Tlr2 (toll-like receptor 2): marker, IEP PMID:28684969; IEP PMID:32300366
- Il1b (interleukin 1 beta): marker, IEP PMID:23078219; IEP PMID:29571823; IEP PMID:30221701; 1 more | implicated, IDA PMID:22959208
- Hmgb1 (high mobility group box 1): marker, IEP PMID:23078219
- Ngf (nerve growth factor): marker via orthology, IEA based on NGF (Hsa) | marker, IEP PMID:34964700
- App (amyloid beta precursor protein): marker via orthology, IEA based on APP (Hsa) | marker, IEP PMID:30221701; IEP PMID:33574912; IEP PMID:35317728
- Casp3 (caspase 3): marker, IEP PMID:30221701; IEP PMID:33574912
- Bace1 (beta-secretase 1): marker, IEP PMID:33574912 | implicated, IMP PMID:30221701
- Bcl2 (BCL2, apoptosis regulator): marker, IEP PMID:33574912
- Nr3c2 (nuclear receptor subfamily 3, group C, member 2): marker, IEP PMID:33390808 | implicated, IMP PMID:33390808
- Mir320a (microRNA 320a): implicated, IMP PMID:35317728 | marker via orthology, IEA based on MIR320A (Hsa)
- Igfbp7 (insulin-like growth factor binding protein 7): marker via orthology, IEA based on IGFBP7 (Hsa)
- Pik3cb (phosphatidylinositol-4,5-bisphosphate 3-kinase, catalytic subunit beta): marker, IEP PMID:30221701
- Bax (BCL2 associated X, apoptosis regulator): marker, IEP PMID:33574912
- Nr3c1 (nuclear receptor subfamily 3, group C, member 1): implicated, IDA PMID:28086911 | marker, IEP PMID:36637480
- Creb1 (cAMP responsive element binding protein 1): implicated, IDA PMID:29571823; IDA PMID:36688960
- Agtr1b (angiotensin II receptor, type 1b): marker, IEP PMID:24814703
- Agtr1a (angiotensin II receptor, type 1a): marker, IEP PMID:24814703
- Bdnf (brain-derived neurotrophic factor): marker, IEP PMID:29065194; IEP PMID:29571823; IEP PMID:33324197; 1 more | marker via orthology, IEA based on BDNF (Hsa)
- Tlr4 (toll-like receptor 4): marker, IEP PMID:28684969; IEP PMID:32300366

Disease: subacute delirium
A disorder characterized by CONFUSION; inattentiveness; disorientation; ILLUSIONS; HALLUCINATIONS; agitation; and in some instances autonomic nervous system overactivity. It may result from toxic/metabolic conditions or structural brain lesions. (From Adams et al., Principles of Neurology, 6th ed, pp411-2)
Identifier: DOID:8645
Synonyms: delirium; Delirium of Mixed Origin; Mixed Origin Delirium; mixed origin deliriums; subacute deliriums
Parent terms: is a cognitive disorder; is a substance-induced psychosis; is a Confusion
